GO term: HCN channel complex
Species: Mus musculus
Database: Gene Ontology annotations
Description: A cation ion channel with a preference for K+ over Na+ ions, which is activated by membrane hyperpolarization, and consists of a tetramer of HCN family members. Some members of this family (HCN1, HCN2 and HCN4) are also activated when cAMP binds to their cyclic nucleotide binding domain (CNBD). Channel complexes of this family play an important role in the control of pacemaker activity in the heart.
Identifier: GO:0098855
Synonyms: K/Na hyperpolarization-activated cyclic nucleotide-gated channel complex; potassium/sodium hyperpolarization-activated cyclic nucleotide-gated channel complex
Parent terms: is a voltage-gated potassium channel complex
Aspect: cellular component
Evidence codes: IBA biological aspect of ancestor; IEA electronic annotation; ISO sequence orthology; ISS sequence or structural similarity

Genes annotated directly (4):
- Hcn1 (hyperpolarization activated cyclic nucleotide gated potassium channel 1): part of, ISS; IBA; IEA; ISO
- Hcn2 (hyperpolarization-activated, cyclic nucleotide-gated K+ 2): part of, IBA; IEA; ISO
- Hcn3 (hyperpolarization-activated, cyclic nucleotide-gated K+ 3): part of, IBA; IEA; ISO
- Hcn4 (hyperpolarization-activated, cyclic nucleotide-gated K+ 4): part of, IBA; IEA; ISO
